# vastus lateralis

Organism: Mus musculus
Source: Alliance of Genome Resources curated wild-type expression
Aspect: anatomical structure

Genes expressed here (1):
- Ash1l (ASH1 like histone lysine methyltransferase): (TS28, RT-PCR) PMID:30487570

Identifier: EMAPA:36244
Parent terms: is a quadriceps femoris muscle
